MCF2L2
Homo sapiens, miEAA, miRTarBase mature

microRNAs (77):
- hsa-miR-500a-3p
- hsa-miR-92a-3p
- hsa-miR-542-3p
- hsa-let-7g-5p
- hsa-miR-3929
- hsa-miR-32-5p
- hsa-miR-92b-3p
- hsa-miR-450a-1-3p
- hsa-miR-508-5p
- hsa-miR-4738-3p
- hsa-let-7c-5p
- hsa-miR-3923
- hsa-miR-367-3p
- hsa-miR-6788-5p
- hsa-miR-4728-5p
- hsa-let-7d-5p
- hsa-miR-6779-5p
- hsa-let-7a-5p
- hsa-miR-6720-5p
- hsa-miR-7106-5p
- hsa-miR-6884-5p
- hsa-let-7b-5p
- hsa-miR-4500
- hsa-miR-6799-5p
- hsa-miR-7703
- hsa-let-7i-5p
- hsa-miR-6818-3p
- hsa-miR-7977
- hsa-miR-6888-5p
- hsa-miR-3122
- hsa-miR-661
- hsa-miR-30c-1-3p
- hsa-miR-6780a-5p
- hsa-miR-30c-2-3p
- hsa-miR-149-3p
- hsa-let-7f-5p
- hsa-miR-6736-5p
- hsa-miR-3689c
- hsa-miR-3689b-3p
- hsa-miR-4478
- hsa-miR-302f
- hsa-miR-1262
- hsa-miR-766-3p
- hsa-miR-202-3p
- hsa-miR-6785-5p
- hsa-miR-6883-5p
- hsa-miR-890
- hsa-miR-485-5p
- hsa-miR-6895-3p
- hsa-miR-6776-5p
- hsa-miR-665
- hsa-miR-25-3p
- hsa-miR-98-5p
- hsa-miR-25-5p
- hsa-miR-767-5p
- hsa-miR-593-3p
- hsa-miR-1273h-5p
- hsa-miR-510-3p
- hsa-miR-363-3p
- hsa-miR-4458
- hsa-miR-658
- hsa-miR-6512-3p
- hsa-miR-1247-3p
- hsa-miR-4701-3p
- hsa-miR-7160-5p
- hsa-miR-219b-3p
- hsa-miR-4793-3p
- hsa-miR-887-5p
- hsa-miR-3913-5p
- hsa-miR-383-3p
- hsa-miR-30b-3p
- hsa-let-7e-5p
- hsa-miR-6742-3p
- hsa-miR-7162-3p
- hsa-miR-6849-3p
- hsa-miR-6513-5p
- hsa-miR-3689a-3p
